Compound: Bb-3497
Species: Homo sapiens
Database: Probes & Drugs

Targets (5):
- MME (membrane metalloendopeptidase): biochemical pActivity 4.3
- MMP1 (matrix metallopeptidase 1): biochemical pActivity 5.7
- MMP2 (matrix metallopeptidase 2): biochemical pActivity 4.82
- PDF (peptide deformylase, mitochondrial): inhibitor; biochemical pActivity 8.15
- UTP25 (UTP25 small subunit processome component): biochemical pActivity 8.06
